# THAP8 (THAP domain containing 8)

Organism: Homo sapiens
Source: ChEA3 tissue library, brain
Content: genes co-expressed with the factor in samples of this tissue

Co-expressed genes (300):
BMP2KL, ABCD1P5, DCAF8L2, CUL5, RP11-602M11.4, ZBED8L, AC006116.20, CEP57L1, CINP, RP5-1173I20.1, KARS1, ZNF740, RP11-325P15.1, SENP5, BOD1L1, NUDT9, RP1-303A1.1, TMEM266, RP11-277P12.6, DPM2, CCDC107, IGF2BP2, DTD1, RP11-25I15.1, HSPD1P5,
CDH12P4, HSP90AB4P, DOK2, TOPBP1, AC013267.1, RP11-259P15.4, OCEL1, MTCO1P18, RPSAP66, OLA1, SLC7A5P2, SNX18P24, COX16, COX7A2L, BRK1, CLDN4, FDPS, RPL30P2, ARPC4, MEIOB, RNASEK, LRRN4, FBRSL1, TRPV1, RP11-761B3.1,
RP11-351O1.4, LRRC75A, RP11-1072C15.1, POLR3H, TPRG1, UBE2L3, CWC25, BUB1B-PAK6, SAP18, BOD1, CRYGB, UBE2CP4, ARHGEF19, PLB1, UQCRFS1, RPL30, NOL8, NBPF22P, AC019070.1, BBC3, RP11-215G15.4, RPL18A, COMMD6, RPL5, DUSP5P2,
ST20, RPL14, OSTCP8, TAL2, RP11-24P24.1, JPT1, FAM90A12, NACA4P, RRN3, RP3-520B18.1, RPL21P8, DRC5, BRI3, SKA2, DAB1, YWHAZ, SUZ12P1, SNX18P13, CFL1, WIZ, RPS13, DEFB121, PHF21B, HSFY1, RP6-159A1.2,
AC006042.8, PIWIL3, CILP2, PRDM5, OSTCP1, RPSAP8, GOLGA6L10, ZNF90, RPL32, ATF5, RP11-76E16.2, RPSAP54, RP11-659G9.1, NANOGP9, RILPL2, NLRP8, NOP53, BICDL2, AC009313.2, RPL12P36, RPL36, TUBB8B, RP11-122C5.2, ADSL, AC092106.1,
CRB3, NOL3, RPLP2, RPSAP26, GS1-388B5.4, RPS8, NMUR1, TULP1, RHCG, HSP90AA6P, DDX39AP1, RPL10, ALKBH7, PSMG1, INHBB, NOTCH4, RP11-290O12.1, TXN2, RPL36A-HNRNPH2, RNASEK-C17orf49, BTF3, RP11-211A18.2, SPAAR, AC092638.2, GABARAP,
ITIH1, YIPF2, BFAR, OR7E149P, AP5Z1, MRPL10, SHE, DPY19L2P4, STX8P1, LRRC37A5P, SETP17, MRPL11, PSMA7, CST8, RP11-134C1.1, RP11-355B11.1, LINC03124, RP11-36C20.1, VRK2, RBMXP1, RPLP0P2, CDC42P1, CFAP44, RPL18, RPL38,
PAGR1, ZNF134, RPL8, LMOD3, RP11-360O19.5, OSBPL9P2, RP11-84O12.3, SMARCA4, BTBD7P1, AC004019.10, PARK7, RPL37, RPS23, SVBP, RP11-501C14.9, RP11-564P9.1, TUBB4BP2, FAM110A, RP11-114H7.1, XAGE2, RPL13, RPL23A, NACA, RPSA, OST4,
RASA4CP, AC004069.1, RP11-126O22.7, MC2R, RPL35A, RPS15, RAB11FIP1, RP11-536P16.4, SMARCD1, RPS19, ATP6V1F, E2F3, HES4, SLC25A51P1, RPL27A, ERP29, HINT1, SERF2, ZACN, LSM4, RPL7AP12, RPS10, PCNPP2, AC073109.2, ARG2,
UQCR11, RPL36A, APOBEC3A, FAIM, FRG1EP, RPS19BP1, BRD4, RPL17, DUTP8, RP11-19J5.1, RPL10AP5, CDAN1, PDE6A, RACK1, RPL15, TUBAP2, RPL11, AC009963.6, RPS6, CACFD1, EFNB1, AC010970.2, MSI1, TLNRD1, PLA2G2A,
RPL7L1P13, RPLP1, RP11-401E9.3, VCY, VCY1B, AGGF1P6, NDUFB10, BRD7P5, NIFKP4, ARL3, SERBP1P5, NPC2, DMGDH, MIER3, ITGAD, H3-3A, KRI1, RP3-461F17.2, RP11-864N7.2, RPEL1, RP11-155G14.1, BRICD5, RP11-529J17.1, PHB1P14, RPL28,
SLC2A4, RPL10AP3, RPSAP5, GADD45GIP1, ANP32B, TMEM256, RP11-126O22.6, CCDC152, GPBAR1, TXNDC17, AC007899.3, FBXO33, RP11-38O23.4, RTL8B, ATG10, UBXN11, EMC9, TARDBPP1, CTB-63M22.1, OR7E140P, GGTA2P, NAA16, C5orf58, RPL24, RP1-190J20.2
